microRNA set: PTCD1
Species: Homo sapiens
Database: miEAA, miRTarBase mature

microRNAs (20):
hsa-miR-4685-3p hsa-miR-760 hsa-miR-4287 hsa-miR-3692-5p hsa-miR-6893-3p hsa-miR-1914-3p hsa-miR-6822-3p hsa-miR-505-3p hsa-miR-7113-3p hsa-miR-219b-5p hsa-miR-5580-5p hsa-miR-370-3p hsa-miR-149-5p hsa-let-7b-5p hsa-miR-6867-3p hsa-miR-8057 hsa-miR-6803-3p hsa-miR-4469 hsa-miR-4655-3p hsa-miR-4764-5p
